# KPNB1

Organism: Homo sapiens
Source: miEAA, NPInter mature

microRNAs (103):
hsa-miR-1229-3p hsa-miR-1249-3p hsa-miR-125b-5p hsa-miR-126-3p hsa-miR-1264 hsa-miR-1271-5p hsa-miR-128-3p hsa-miR-130a-3p hsa-miR-130b-3p hsa-miR-1323 hsa-miR-138-1-3p hsa-miR-140-3p hsa-miR-142-3p hsa-miR-147a hsa-miR-149-3p hsa-miR-151a-3p hsa-miR-181a-3p hsa-miR-181b-3p hsa-miR-181b-5p hsa-miR-181c-3p hsa-miR-181d-5p hsa-miR-182-3p hsa-miR-183-3p hsa-miR-1911-3p hsa-miR-193a-3p
hsa-miR-193b-3p hsa-miR-194-5p hsa-miR-216a-3p hsa-miR-219a-5p hsa-miR-222-3p hsa-miR-223-3p hsa-miR-27a-3p hsa-miR-27b-3p hsa-miR-28-3p hsa-miR-297 hsa-miR-299-3p hsa-miR-29a-3p hsa-miR-29b-2-5p hsa-miR-29c-3p hsa-miR-300 hsa-miR-3065-3p hsa-miR-3130-3p hsa-miR-3139 hsa-miR-3145-3p hsa-miR-3149 hsa-miR-3177-3p hsa-miR-3193 hsa-miR-323a-3p hsa-miR-330-3p hsa-miR-346
hsa-miR-3681-3p hsa-miR-378a-5p hsa-miR-378b hsa-miR-378c hsa-miR-378d hsa-miR-378e hsa-miR-378f hsa-miR-378h hsa-miR-378i hsa-miR-379-3p hsa-miR-381-3p hsa-miR-382-5p hsa-miR-411-3p hsa-miR-422a hsa-miR-4256 hsa-miR-4262 hsa-miR-4263 hsa-miR-4286 hsa-miR-452-3p hsa-miR-455-3p hsa-miR-493-5p hsa-miR-495-3p hsa-miR-497-3p hsa-miR-506-3p hsa-miR-508-3p
hsa-miR-524-3p hsa-miR-525-3p hsa-miR-548d-3p hsa-miR-548n hsa-miR-548o-3p hsa-miR-548s hsa-miR-548x-3p hsa-miR-567 hsa-miR-568 hsa-miR-570-3p hsa-miR-573 hsa-miR-576-3p hsa-miR-599 hsa-miR-615-3p hsa-miR-622 hsa-miR-629-3p hsa-miR-637 hsa-miR-643 hsa-miR-656-3p hsa-miR-7-1-3p hsa-miR-7-2-3p hsa-miR-708-3p hsa-miR-744-3p hsa-miR-766-3p hsa-miR-802
hsa-miR-877-3p hsa-miR-9-3p hsa-miR-96-3p
